Organism: Homo sapiens
Source: Alliance of Genome Resources disease annotations
Evidence codes: IAGP association of genotype and phenotype

Associated genes (1):
- ATP6V1E1 (ATPase H+ transporting V1 subunit E1): implicated, IAGP

Disease: autosomal recessive cutis laxa type IIC
An autosomal recessive cutis laxa type II classic type characterized by cardiovascular involvement that has material basis in homozygous mutation in the ATP6V1E1 gene on chromosome 22q11.
Identifier: DOID:0070140
Synonyms: ARCL2C; AUTOSOMAL RECESSIVE CUTIS LAXA TYPE 2C
Parent terms: is a autosomal recessive cutis laxa type II classic type
